absent embryonic epiblast
Mus musculus, Mouse Genome Informatics, Mammalian Phenotype annotations of single-gene genotypes

absence of the transient structure derived from the inner cell mass which lies above the hypoblast; the epiblast tissue gives rise to the three primary germ layers (ectoderm, definitive endoderm, and mesoderm) and to the extraembryonic mesoderm of the visceral yolk sac, the allantois, and the amnion

Identifier: MP:0011184
Synonyms: absent ectoblast; absent embryonic ectoderm; absent EPI; absent primary ectoderm; absent primitive ectoderm
Parent terms: is a abnormal embryonic epiblast morphology

Genes whose perturbation gives this phenotype (14):
- Cdc42 (cell division cycle 42): Cdc42<tm1Fwa>/Cdc42<tm1Fwa> PMID:10898977
- Cxxc1 (CXXC finger protein 1): Cxxc1<tm1Skk>/Cxxc1<tm1Skk> PMID:11604496
- Dctn6 (dynactin 6): Dctn6<em1(IMPC)J>/Dctn6<em1(IMPC)J>
- Gtf2i (general transcription factor II I): Gtf2i<tm1Vcam>/Gtf2i<tm1Vcam> PMID:20403157
- Kif16b (kinesin family member 16B): Kif16b<tm1.2Noh>/Kif16b<tm1.2Noh> PMID:21238925
- Lin9 (lin-9 DREAM MuvB core complex component): Lin9<Gt(RRI306)Byg>/Lin9<Gt(RRI306)Byg> PMID:20404087
- Med20 (mediator complex subunit 20): Med20<em1(IMPC)J>/Med20<em1(IMPC)J>
- Med28 (mediator complex subunit 28): Med28<tm1.2Vra>/Med28<tm1.2Vra> PMID:26445504
- Nanog (Nanog homeobox): Nanog<tm1Yam>/Nanog<tm1Yam> PMID:12787504
- Nbn (nibrin): Nbn<tm1Nus>/Nbn<tm1Nus> PMID:11231126
- Sox2 (SRY (sex determining region Y)-box 2): Sox2<tm1.2Vlcg>/Sox2<tm1.2Vlcg> PMID:23029233; Sox2<tm1.1Vep>/Sox2<tm1.2Vlcg> PMID:23029233
- Taf10 (TATA-box binding protein associated factor 10): Taf10<tm1.1Lzt>/Taf10<tm1.1Lzt> PMID:12773572
- Txnrd1 (thioredoxin reductase 1): Txnrd1<tm1.1Ees>/Txnrd1<tm1.1Ees> PMID:17697936
- Uba3 (ubiquitin-like modifier activating enzyme 3): Uba3<tm1Tchi>/Uba3<tm1Tchi> PMID:11696557
